NFYC (nuclear transcription factor Y subunit gamma)
Homo sapiens, ChEA3, Enrichr query co-occurrence library

Content: the 300 genes that most often appear with the factor in gene lists submitted for enrichment analysis

Co-occurring genes (298):
NCOA3, TRAF3, MRPS7, BHLHE40, HOOK2, CTDSP2, PKN1, EGR1, PRNP, DDR2, MRPS12, POLR1B, PDPK1, HOOK1, JUN, GNPDA1, STAT3, STAT1, PXDN, HSPA8, YBX1, FOS, DNPEP, PKM, HHAT,
EPRS1, ACTB, FANCA, AURKB, LRIG1, JUNB, SP1, YWHAZ, POLR1G, PRKCSH, ALDOA, DDOST, MYC, DDIT4, DUSP12, GAPDH, HNRNPU, CDKN1A, ENO1, SGK1, UBTF, CITED2, TXNIP, MCL1, VIM,
PIGU, HMGA1, HSP90AB1, KLF6, IVNS1ABP, ITM2C, JUND, MRTFA, CELSR1, ZFP36L1, MYH9, ATP1A1, KLF4, GOLT1A, LMNA, SMARCA4, BRD2, SQSTM1, PCBP1, MTCH1, RARA, MAT2A, TSC22D1, NFIB, MLF2,
FOXO3, ID3, XBP1P1, CDC20, POLR2D, GNAS, PITRM1, TUBA1B, SLC2A1, HMGB2, STIP1, SMAD3, NPM1, CEBPB, MAX, PRMT1, ACADM, ATP2A2, KPNB1, NFKBIA, PTBP1, LDHA, HSPA9, HDAC1, UBC,
NFYB, HNRNPK, ARID1A, PABPC1, TFRC, HNRNPA2B1, CSTB, NR3C1, PCBP2, NUCLEOLIN, NFKB1, HSPB1, HNRNPC, DHX15, PARK7, POLR2A, STMN1, HNRNPL, FASN, PTP4A2, MAPK1, MXI1, NAPSA, ARF4, MEF2D,
TRIM28, DPYSL2, ID2, VEGFA, CREBBP, HNRNPM, TCF7L2, CCND1, TCF12, SREBF1, NFYA, NR5A1, CIRBP, FUS, CHEK2, GATD3, ATP1B1, PCNA, ANXA2, GNAI2, MBNL1, HSP90AA1, ATF4, FTH1, SP3,
MKNK2, EIF5, RPS24, ZMYND8, HNRNPF, HIF1A, YY1, NCOR2, PARP1, GNB1, DNMT1, EWSR1, GRN, MELTF, CCND2, RPS9, PUF60, SMARCA2, PLPPR3, SERBP1, P4HB, RHOB, SMAD2, SMARCC1, PGK1,
KHSRP, TMBIM6, ACOT7, PTMA, RBPJ, WNK1, PLEC, BTG2, YWHAE, LGALS1, BCL6, TUBA4A, GLUL, HNRNPD, DUSP6, PPIA, CREB1, HDGF, LMO4, TFDP1, EEF2, VCP, MATR3, RBBP4, B2M,
SNRPB, SRSF3, CTNNB1, BTG1, HEXIM1, GSK3B, AK2, HMGB1, ACTN1, PIK3R1, SRCAP, SRSF4, RELA, NFIA, RERE, SRSF10, IRF2, EEF1A1, TSC22D3, RXRA, ATF3, RAN, SREBF2, PTP4A1, KLF13,
SRSF1, GTF2B, CALR, SOD2, IRF1, KLF9, MCM3, CAPZB, SIN3A, ACTG1, UBE2I, TINAGL1, KPNA2, SRSF2, H1-2, EFNA2, FLNB, NFE2L2, PSMB2, SMARCB1, TMPO, SLC25A3, CKB, EP300, MRPL41,
PRDX1, CD44, CTCF, RPL5, MCM7, TCF7L1, STAT6, EIF5A, PPIF, NAP1L1, NR4A1, HSPD1, VDAC1, WASF2, TGIF1, CCND3, PSMA7, DDX5, SLC3A2, RNASE3, RPL27A, GPX4, RTN4, RRM2, RBM39,
TUBB2A, SET, NFIX, CLIC4, BMAL1, APP, SMAD4, ILF3, RAD21, SFPQ, RNF4, ETS1, HNRNPH1, FADS1, KLF10, RPL11, GADD45A, ACLY, SLC38A2, ID1, RFC5, AKAP12, XPO1
